# Abnormal Pancreas Morphology (MP:0001944)

Organism: Mus musculus
Source: Enrichr library KOMP2 Mouse Phenotypes 2022
Set type: genes associated with a phenotype
Resource: https://www.mousephenotype.org/

Genes (45):
Ankrd13c, Awat2, Bbip1, Bmp6, Btbd17, Cacna1i, Cadps2, Calcb, Calhm2, Casr, Ccpg1, Clcnkb, Cndp2, Crygc, G2e3, Hddc3, Katnal2, Tbx1, Mmp15, Mogs, Mplkip, Nfil3, Nnmt, Nod2, Pdlim4,
Pgbd1, Phtf1, Poc1b, Psma8, Raly, Rgcc, Rnd2, Setd3, Spata22, Stk26, Stoml1, Strip2, Tecr, Tmed6, Tmem248, Tspan32, Tyk2, Ubl7, Vrk3, Zcwpw1
